MP_ABNORMAL_OPHTHALMIC_ARTERY_MORPHOLOGY
Mus musculus, MSigDB 2026.2.Mm, Mammalian Phenotype Ontology

any structural anomaly in the artery that arises from the internal carotic artery medial to the anterior clinoid process which branches to supply the eye and other structures in the orbit with blood

Exact source: MP:0020489

Members (6):
Gas2l2 Morc2a Nsun2 Adamts3 H13 Actn4
